WAY-322476
Homo sapiens, Probes & Drugs

Targets (13):
- SAE1 (SUMO1 activating enzyme subunit 1): biochemical pActivity 4.8
- CASP1 (caspase 1): biochemical pActivity 5.3
- CASP7 (caspase 7): biochemical pActivity 5.2
- UBA2 (ubiquitin like modifier activating enzyme 2): biochemical pActivity 4.8
- GAA (alpha glucosidase): biochemical pActivity 4.45
- RORC (RAR related orphan receptor C): biochemical pActivity 5.45
- HSD17B10 (hydroxysteroid 17-beta dehydrogenase 10): biochemical pActivity 5.8
- POLB (DNA polymerase beta): biochemical pActivity 5.15
- KDM4E (lysine demethylase 4E): biochemical pActivity 4.6
- GLA (galactosidase alpha): biochemical pActivity 4.45
- ALDH1A1 (aldehyde dehydrogenase 1 family member A1): biochemical pActivity 5.5
- MAPT (microtubule associated protein tau): biochemical pActivity 4.8
- HPGD (15-hydroxyprostaglandin dehydrogenase): biochemical pActivity 5.45
